microRNA set: NONMMUG029082
Species: Mus musculus
Database: miEAA, NPInter precursor

microRNAs (1):
- mmu-mir-125b-1
